Organism: Canis lupus familiaris
Source: Gene Ontology annotations
Aspect: biological process
Evidence codes: IEA electronic annotation

Genes annotated directly (1):
- NOTCH1 (notch receptor 1): involved in, IEA

Further genes annotated to more specific terms (3):
ACVR1, PROX1, SMAD4

GO term: endocardium development
The process whose specific outcome is the progression of the endocardium over time, from its formation to the mature structure. The endocardium is an anatomical structure comprised of an endothelium and an extracellular matrix that forms the innermost layer of tissue of the heart, and lines the heart chambers.
Identifier: GO:0003157
Parent terms: is a animal gross anatomical part developmental process; part of heart development
Child terms with annotated genes: endocardium morphogenesis (2); endocardial cell differentiation (3)
